Organism: Mus musculus
Source: CellMarker 2.0
Tissue: Adipose tissue
Condition: normal

Marker genes (3):
- Acta2 (actin alpha 2, smooth muscle, aorta): experiment (PMID 32992037)
- Col1a1 (collagen, type I, alpha 1): experiment (PMID 32992037)
- Tagln (transgelin): experiment (PMID 32992037)

Cell type: Myofibroblast, Adipose tissue
Cell Ontology: CL:0000186
Papers: Adipocytes fail to maintain cellular identity during obesity due to reduced PPARγ activity and elevated TGFβ-SMAD signaling. Molecular metabolism 2020 (PMID 32992037)
